Disease: hyperphosphatasia with impaired intellectual development syndrome 1
Species: Rattus norvegicus
Database: Alliance of Genome Resources disease annotations
Description: A hyperphosphatasia with impaired intellectual development syndrome that has material basis in homozygous or compound heterozygous mutation in the PIGV gene on chromosome 1p36.
Identifier: DOID:0070433
Synonyms: GLYCOSYLPHOSPHATIDYLINOSITOL BIOSYNTHESIS DEFECT 2; GPIBD2; HPMRS1; HYPERPHOSPHATASIA WITH INTELLECTUAL DISABILITY SYNDROME 1; Hyperphosphatasia with Mental Retardation Syndrome 1; Mabry syndrome
Parent terms: is a hyperphosphatasia with impaired intellectual development syndrome; is a Hypertelorism; is a Glycosylphosphatidylinositol Deficiency
Evidence codes: IEA electronic annotation

Associated genes (1):
- Pigv (phosphatidylinositol glycan anchor biosynthesis, class V): implicated via orthology, IEA based on PIGV (Hsa)
